microRNA set: MIR162 1
Species: Arabidopsis thaliana
Database: miEAA, miRBase Family precursor

microRNAs (2):
ath-MIR162b ath-MIR162a
